Relations of Homo sapiens PRKN in MSigDB transcription factor motif sets, through Pathway Commons

PRKN has its expression controlled by MEIS1; MIF; NRF1; PAX2; RFX1; SP1; TAL1; TCF3; ZBTB18; ZEB1.